CD99P1 (Homo sapiens): relations recorded in curated interaction databases

CD99P1 interacts with DDX39A (BioGRID) [PMID 32393512]; HNRNPL (BioGRID) [PMID 28611215].